Cell type: Tissue resident memory T(TRM) cell, Blood
Species: Mus musculus
Database: CellMarker 2.0
Papers: Heterogeneity of T Cells in Atherosclerosis Defined by Single-Cell RNA-Sequencing and Cytometry by Time of Flight. Arteriosclerosis, thrombosis, and vascular biology 2020 (PMID 33267666)
Tissue: Blood
Condition: normal

Marker genes (2):
- Cd69 (CD69 antigen): review (PMID 33267666)
- Itgae (integrin alpha E, epithelial-associated): reported as CD103; review (PMID 33267666)
